Gene set: btg2
Organism: Homo sapiens
Source: Harmonizome dataset GeneRIF Biological Term Annotations
Set type: biological term
Association: gene-biological term associations from literature-supported statements describing functions of genes
Measurement: association by literature curation
BTG family, member 2. The protein encoded by this gene is a member of the BTG/Tob family. This family has structurally related proteins that appear to have antiproliferative properties. This encoded protein is involved in the regulation of the G1/S transition of the cell cycle. [provided by RefSeq, Jul 2008] (NCBI Entrez Gene Database, 7832)

Genes (21):
- AR (androgen receptor)
- BTG1 (BTG anti-proliferation factor 1)
- BTG2 (BTG anti-proliferation factor 2)
- CCNB1 (cyclin B1)
- CDK1 (cyclin dependent kinase 1)
- CEBPD (CCAAT enhancer binding protein delta)
- CNOT6 (CCR4-NOT transcription complex subunit 6)
- DNMT1 (DNA methyltransferase 1)
- ESR1 (estrogen receptor 1)
- ESR2 (estrogen receptor 2)
- GADD45A (growth arrest and DNA damage inducible alpha)
- H4C16 (H4 histone 16)
- MIR21 (microRNA 21)
- MIR32 (microRNA 32)
- NFE2L2 (NFE2 like bZIP transcription factor 2)
- PDE4B (phosphodiesterase 4B)
- PHB2 (prohibitin 2)
- SP1 (Sp1 transcription factor)
- TOB1 (transducer of ERBB2, 1)
- TOB2 (transducer of ERBB2, 2)
- TP53 (tumor protein p53)
